Organism: Mus musculus
Source: CellMarker 2.0
Tissue: Embryo
Condition: normal

Marker genes (1):
- Fgf5 (fibroblast growth factor 5): experiment (PMID 35063128)

Cell type: Post-implantation epiblast cell, Embryo
Papers: Multi-layered regulation of neuroectoderm differentiation by retinoic acid in a primitive streak-like context. Stem cell reports 2022 (PMID 35063128)
